KP4
Homo sapiens, Harmonizome dataset DepMap CRISPR Gene Dependency

Pancreatic Adenocarcinoma cell line (Cancer Dependency Map)

Link: https://depmap.org/portal/cell_line/ACH-000265
Set type: cell line
Association: gene-cell line associations by sensitivity of cell line to gene knockdown
Measurement: relative cell proliferation

Genes (143):
- DHRS7B (dehydrogenase/reductase 7B)
- SEPTIN11 (septin 11)
- MET (MET proto-oncogene, receptor tyrosine kinase)
- SP3 (Sp3 transcription factor)
- TMEM150C (transmembrane protein 150C)
- CDH3 (cadherin 3)
- PINX1 (PIN2 (TERF1) interacting telomerase inhibitor 1)
- ATP12A (ATPase H+/K+ transporting non-gastric alpha2 subunit)
- OR4X1 (olfactory receptor family 4 subfamily X member 1)
- IL21R (interleukin 21 receptor)
- DIAPH3 (diaphanous related formin 3)
- TMOD3 (tropomodulin 3)
- OR5B21 (olfactory receptor family 5 subfamily B member 21)
- TMEM126B (transmembrane protein 126B)
- SIVA1 (SIVA1 apoptosis inducing factor)
- HSD17B4 (hydroxysteroid 17-beta dehydrogenase 4)
- PIN4 (peptidylprolyl cis/trans isomerase, NIMA-interacting 4)
- UGT2A3 (UDP glucuronosyltransferase family 2 member A3)
- MECR (mitochondrial trans-2-enoyl-CoA reductase)
- TMEM41A (transmembrane protein 41A)
- DEPDC1 (DEP domain containing 1)
- SPRING1 (SREBF pathway regulator in golgi 1)
- PGRMC2 (progesterone receptor membrane component 2)
- OR4A5 (olfactory receptor family 4 subfamily A member 5)
- COL14A1 (collagen type XIV alpha 1 chain)
- SYBU (syntabulin)
- OR4K13 (olfactory receptor family 4 subfamily K member 13)
- ATP2C1 (ATPase secretory pathway Ca2+ transporting 1)
- NGRN (neugrin, neurite outgrowth associated)
- TUBA3C (tubulin alpha 3c)
- ALDH3A1 (aldehyde dehydrogenase 3 family member A1)
- PF4 (platelet factor 4)
- MEPE (matrix extracellular phosphoglycoprotein)
- OR5AC2 (olfactory receptor family 5 subfamily AC member 2)
- METTL8 (methyltransferase 8, tRNA N3-cytidine)
- FASTKD4 (FASTK mitochondrial RNA regulator 4)
- FAM170B (family with sequence similarity 170 member B)
- SKAP1 (src kinase associated phosphoprotein 1)
- MRRF (mitochondrial ribosome recycling factor)
- ACOX1 (acyl-CoA oxidase 1)
- CFAP299 (cilia and flagella associated protein 299)
- GFM2 (GTP dependent ribosome recycling factor mitochondrial GFM2)
- MRPS33 (mitochondrial ribosomal protein S33)
- KRTAP19-3 (keratin associated protein 19-3)
- YBEY (ybeY metalloendoribonuclease)
- IFNA21 (interferon alpha 21)
- SMARCA2 (SWI/SNF related BAF chromatin remodeling complex subunit ATPase 2)
- PEX2 (peroxisomal biogenesis factor 2)
- ATAD5 (ATPase family AAA domain containing 5)
- TMEM11 (transmembrane protein 11)
- CABIN1 (calcineurin binding protein 1)
- GRIK1 (glutamate ionotropic receptor kainate type subunit 1)
- MPP3 (MAGUK p55 scaffold protein 3)
- GTPBP8 (GTP binding protein 8)
- PEX6 (peroxisomal biogenesis factor 6)
- MCAT (malonyl-CoA-acyl carrier protein transacylase)
- CPD (carboxypeptidase D)
- TIAM1 (TIAM Rac1 associated GEF 1)
- TFB1M (transcription factor B1, mitochondrial)
- AASDHPPT (aminoadipate-semialdehyde dehydrogenase-phosphopantetheinyl transferase)
- PEX19 (peroxisomal biogenesis factor 19)
- SEPTIN2 (septin 2)
- ASH2L (ASH2 like, histone lysine methyltransferase complex subunit)
- OXSM (3-oxoacyl-ACP synthase, mitochondrial)
- ATPAF2 (ATP synthase mitochondrial F1 complex assembly factor 2)
- PEX1 (peroxisomal biogenesis factor 1)
- MTG1 (mitochondrial ribosome associated GTPase 1)
- PLPPR4 (phospholipid phosphatase related 4)
- OR4D9 (olfactory receptor family 4 subfamily D member 9)
- NMU (neuromedin U)
- FURIN (furin, paired basic amino acid cleaving enzyme)
- FGF9 (fibroblast growth factor 9)
- DNAJB4 (DnaJ heat shock protein family (Hsp40) member B4)
- PMVK (phosphomevalonate kinase)
- PTPRJ (protein tyrosine phosphatase receptor type J)
- C1QTNF9B (C1q and TNF related 9B)
- POLR1D (RNA polymerase I and III subunit D)
- MUCL3 (mucin like 3)
- UGT2B11 (UDP glucuronosyltransferase family 2 member B11)
- SLC6A6 (solute carrier family 6 member 6)
- FASTKD5 (FASTK mitochondrial RNA regulator 5)
- SEPTIN10 (septin 10)
- TRMT6 (tRNA methyltransferase 6 non-catalytic subunit)
- OR4S1 (olfactory receptor family 4 subfamily S member 1)
- SPATA31A7 (SPATA31 subfamily A member 7)
- GATB (glutamyl-tRNA amidotransferase subunit B)
- NARS2 (asparaginyl-tRNA synthetase 2, mitochondrial)
- COQ8B (coenzyme Q8B)
- OR5M3 (olfactory receptor family 5 subfamily M member 3)
- TULP2 (TUB like protein 2)
- UNC45A (unc-45 myosin chaperone A)
- CHD8 (chromodomain helicase DNA binding protein 8)
- CA10 (carbonic anhydrase 10 (inactive))
- SREBF1 (sterol regulatory element binding transcription factor 1)
- CD5L (CD5 molecule like)
- DPH5 (diphthamide biosynthesis 5)
- KRTAP19-6 (keratin associated protein 19-6)
- RPUSD3 (RNA pseudouridine synthase D3)
- TRUB2 (TruB pseudouridine synthase family member 2)
- MRPL2 (mitochondrial ribosomal protein L2)
- KRTAP13-3 (keratin associated protein 13-3)
- PUM3 (pumilio RNA binding family member 3)
- ECSIT (ECSIT signaling integrator)
- DARS2 (aspartyl-tRNA synthetase 2, mitochondrial)
- LIG3 (DNA ligase 3)
- STOML2 (stomatin like 2)
- OR5M9 (olfactory receptor family 5 subfamily M member 9)
- ATP5PO (ATP synthase peripheral stalk subunit OSCP)
- GRSF1 (G-rich RNA sequence binding factor 1)
- SCO1 (synthesis of cytochrome C oxidase 1)
- FLII (FLII actin remodeling protein)
- AQP8 (aquaporin 8)
- MRPL51 (mitochondrial ribosomal protein L51)
- RASL11A (RAS like family 11 member A)
- TSLIG3B (tRNA splicing ligase complex subunit 3B)
- NDUFAF5 (NADH:ubiquinone oxidoreductase complex assembly factor 5)
- ELMO2 (engulfment and cell motility 2)
- MTIF3 (mitochondrial translational initiation factor 3)
- MRM2 (mitochondrial rRNA methyltransferase 2)
- GBP5 (guanylate binding protein 5)
- TRMT61A (tRNA methyltransferase 61A)
- PEX10 (peroxisomal biogenesis factor 10)
- PSPC1 (paraspeckle component 1)
- SELENOT (selenoprotein T)
- NDUFA3 (NADH:ubiquinone oxidoreductase subunit A3)
- ZNF697 (zinc finger protein 697)
- DNAH3 (dynein axonemal heavy chain 3)
- GLUL (glutamate-ammonia ligase)
- MRPS17 (mitochondrial ribosomal protein S17)
- DNAJC24 (DnaJ heat shock protein family (Hsp40) member C24)
- ABCC3 (ATP binding cassette subfamily C member 3)
- GOLGA6B (golgin A6 family member B)
- GTPBP10 (GTP binding protein 10)
- MIPEP (mitochondrial intermediate peptidase)
- NUBPL (NUBP iron-sulfur cluster assembly factor, mitochondrial)
- MTERF4 (mitochondrial transcription termination factor 4)
- FIS1 (fission, mitochondrial 1)
- KRTAP19-7 (keratin associated protein 19-7)
- ATP10A (ATPase phospholipid transporting 10A (putative))
- HMGCLL1 (3-hydroxy-3-methylglutaryl-CoA lyase like 1)
- APBA2 (amyloid beta precursor protein binding family A member 2)
- DDX28 (DEAD-box helicase 28)
- AMOTL2 (angiomotin like 2)
